# rubella

Organism: Homo sapiens
Source: Harmonizome dataset GeneRIF Biological Term Annotations
Set type: biological term
Association: gene-biological term associations from literature-supported statements describing functions of genes
Measurement: association by literature curation

A viral infectious disease that results_in infection located_in skin, has_material_basis_in Rubella virus, which is transmitted_by droplet spread of oronasal secretions from the infected person through coughing and sneezing, and transmitted_by congenital method. The infection has_symptom rash on the face which spreads to the trunk and limbs, has_symptom fever, has_symptom lymphadenopathy, has_symptom joint pains, has_symptom headache, and has_symptom conjunctivitis. (Human Disease Ontology, DOID_8781)

Genes (16):
C1QBP HLA-DRB1 LST1 LTA MOG OAS1 RARA RARB RARG RIGI RXRA TLR3 TNF TOP2B TRIM22 TRIM5
